# qtl

Organism: Homo sapiens
Source: Harmonizome dataset GeneRIF Biological Term Annotations
Set type: biological term
Association: gene-biological term associations from literature-supported statements describing functions of genes
Measurement: association by literature curation

Genes (17):
- PLAUR (plasminogen activator, urokinase receptor)
- QPCT (glutaminyl-peptide cyclotransferase)
- ESR1 (estrogen receptor 1)
- ADIPOQ (adiponectin, C1Q and collagen domain containing)
- CTSD (cathepsin D)
- NGF (nerve growth factor)
- VDR (vitamin D receptor)
- ACE (angiotensin I converting enzyme)
- RETN (resistin)
- WWOX (WW domain containing oxidoreductase)
- HBS1L (HBS1 like translational GTPase)
- SLC6A3 (solute carrier family 6 member 3)
- AHSG (alpha 2-HS glycoprotein)
- EFHC2 (EF-hand domain containing 2)
- LAMC2 (laminin subunit gamma 2)
- MYB (MYB proto-oncogene, transcription factor)
- BCL11A (BCL11 transcription factor A)
